Organism: Mus musculus
Source: Alliance of Genome Resources disease annotations
Evidence codes: IEA electronic annotation

Associated genes (1):
- Pde6d (phosphodiesterase 6D, cGMP-specific, rod, delta): implicated via orthology, IEA based on PDE6D (Hsa)

Disease: Joubert syndrome 22
A Joubert syndrome that has material basis in homozygous mutation in the PDE6D gene on chromosome 2q37.
Identifier: DOID:0110991
Synonyms: JBTS22; PDE6D-RELATED CONDITION
Parent terms: is a Joubert syndrome
